microRNA set: NONHSAG032445
Species: Homo sapiens
Database: miEAA, NPInter mature

microRNAs (5):
hsa-miR-142-3p hsa-miR-452-3p hsa-miR-4676-3p hsa-miR-5590-3p hsa-miR-892c-3p
